# lipoxin A4 biosynthetic process

Organism: Sus scrofa
Source: Gene Ontology annotations
Aspect: biological process
Evidence codes: IEA electronic annotation; ISS sequence or structural similarity

The chemical reactions and pathways resulting in the formation of lipoxin A4. Lipoxin A4 is a C20 hydroxy fatty acid having (5S)-, (6R)- and (15S)-hydroxy groups as well as (7E)- (9E)-, (11Z)- and (13E)-double bonds.

Genes annotated directly (3):
- ALOX12 (arachidonate 12-lipoxygenase, 12S type): involved in, IEA
- ALOX15 (arachidonate 15-lipoxygenase): involved in, IEA; ISS
- ALOX15B (arachidonate 15-lipoxygenase type B): involved in, IEA

Identifier: GO:2001303
Synonyms: lipoxin A4 anabolism; lipoxin A4 biosynthesis; lipoxin A4 formation; lipoxin A4 synthesis; LXA4 anabolism; LXA4 biosynthesis
Parent terms: is a unsaturated fatty acid biosynthetic process; is a long-chain fatty acid biosynthetic process; is a lipoxin biosynthetic process; is a lipoxin A4 metabolic process
